perinucleolar chromocenter
Canis lupus familiaris, Gene Ontology annotations

A chromocenter adjacent to the nucleolus.

Identifier: GO:0010370
Parent terms: is a chromocenter
Aspect: cellular component
Evidence codes: IEA electronic annotation

Genes annotated directly (2):
- PIWIL2 (piwi like RNA-mediated gene silencing 2): located in, IEA
- TINF2 (TERF1 interacting nuclear factor 2): located in, IEA
